# u5 snrnp

Organism: Homo sapiens
Source: Harmonizome dataset COMPARTMENTS Text-mining Protein Localization Evidence Scores
Set type: cellular component
Association: protein-cellular component associations from automated text-mining of biomedical literature
Measurement: association by text-mining

A ribonucleoprotein complex that contains small nuclear RNA U5. (Gene Ontology, GO_0005682)

Genes (68):
- PRPF8 (pre-mRNA processing factor 8)
- DDX23 (DEAD-box helicase 23)
- EFTUD2 (elongation factor Tu GTP binding domain containing 2)
- SNRNP200 (small nuclear ribonucleoprotein U5 subunit 200)
- PRPF18 (pre-mRNA processing factor 18)
- DHX8 (DEAH-box helicase 8)
- SLU7 (spliceosome associated SLU7)
- TFIP11 (tuftelin interacting protein 11)
- DHX15 (DEAH-box helicase 15)
- CD2BP2 (CD2 cytoplasmic tail binding protein 2)
- PRPF6 (pre-mRNA processing factor 6)
- CDC40 (cell division cycle 40)
- DHX16 (DEAH-box helicase 16)
- SART3 (spliceosome associated factor 3, U4/U6 recycling protein)
- PRPF4 (pre-mRNA splicing tri-snRNP complex factor PRPF4)
- DDX19B (DEAD-box helicase 19B)
- RBM25 (RNA binding motif protein 25)
- EEF2 (eukaryotic translation elongation factor 2)
- MLXIP (MLX interacting protein)
- WTAP (WT1 associated protein)
- ZMYND11 (zinc finger MYND-type containing 11)
- SKIC2 (SKI2 subunit of superkiller complex)
- CUX2 (cut like homeobox 2)
- PRPF19 (pre-mRNA processing factor 19)
- SEC63 (SEC63 protein translocation regulator)
- SRRM2 (serine/arginine repetitive matrix 2)
- HMX2 (H6 family homeobox 2)
- PRPF31 (pre-mRNA processing factor 31)
- PNISR (PNN interacting serine and arginine rich protein)
- TUBA1B (tubulin alpha 1b)
- MSI1 (musashi RNA binding protein 1)
- SRSF9 (serine and arginine rich splicing factor 9)
- SART1 (spliceosome associated factor 1, recruiter of U4/U6.U5 tri-snRNP)
- U2AF2 (U2 small nuclear RNA auxiliary factor 2)
- USP4 (ubiquitin specific peptidase 4)
- DDX47 (DEAD-box helicase 47)
- TUBA1C (tubulin alpha 1c)
- HCAR2 (hydroxycarboxylic acid receptor 2)
- HNRNPF (heterogeneous nuclear ribonucleoprotein F)
- PRPF3 (pre-mRNA processing factor 3)
- SF3A2 (splicing factor 3a subunit 2)
- NCOR2 (nuclear receptor corepressor 2)
- HNRNPM (heterogeneous nuclear ribonucleoprotein M)
- CLK1 (CDC like kinase 1)
- CENPV (centromere protein V)
- LSM4 (LSM4 homolog, U6 small nuclear RNA and mRNA degradation associated)
- SNRNP70 (small nuclear ribonucleoprotein U1 subunit 70)
- SNRNP40 (small nuclear ribonucleoprotein U5 subunit 40)
- CDC5L (cell division cycle 5 like)
- TSN (translin)
- PNN (pinin, desmosome associated protein)
- UBD (ubiquitin like modifier D)
- HSP90AB1 (heat shock protein 90 alpha family class B member 1)
- SKI (SKI proto-oncogene)
- PRP4K (pre-mRNA processing factor kinase PRP4K)
- SRSF2 (serine and arginine rich splicing factor 2)
- DDX21 (DExD-box helicase 21)
- HNRNPU (heterogeneous nuclear ribonucleoprotein U)
- SKAP2 (src kinase associated phosphoprotein 2)
- TXNL4A (thioredoxin like 4A)
- NTSR1 (neurotensin receptor 1)
- HNRNPK (heterogeneous nuclear ribonucleoprotein K)
- COPS5 (COP9 signalosome subunit 5)
- DYNLL1 (dynein light chain LC8-type 1)
- JAG2 (jagged canonical Notch ligand 2)
- PLIN2 (perilipin 2)
- BUB1 (BUB1 mitotic checkpoint serine/threonine kinase)
- TUBA1A (tubulin alpha 1a)
